posterior uveitis
Homo sapiens, Rat Genome Database disease ontology annotations

Inflammation of the choroid as well as the retina and vitreous body. Some form of visual disturbance is usually present. The most important characteristics of posterior uveitis are vitreous opacities, choroiditis, and chorioretinitis.

Identifier: DOID:12574
Parent terms: is a panuveitis
Child terms with annotated genes: choroiditis (9); White Dot Syndromes (4)
Evidence codes: IAGP association of genotype and phenotype; ISO sequence orthology

Genes annotated directly (4):
- CCR2 (C-C motif chemokine receptor 2): IAGP PMID:17417600
- CCL5 (C-C motif chemokine ligand 5): ISO PMID:19232006
- CFH (complement factor H): susceptibility, IAGP PMID:23497844
- CCR5 (C-C motif chemokine receptor 5): IAGP PMID:17417600

Further genes annotated to more specific terms (8):
- COL2A1 (collagen type II alpha 1 chain)
- CXCL8 (C-X-C motif chemokine ligand 8)
- ERAP2 (endoplasmic reticulum aminopeptidase 2)
- HLA-B (major histocompatibility complex, class I, B)
- IFNG (interferon gamma)
- IL10 (interleukin 10)
- IL2 (interleukin 2)
- IL6 (interleukin 6)
